23132/87
Homo sapiens, Enrichr library DepMap WG CRISPR Screens Broad CellLines 2019

Set type: genes whose CRISPR knockout reduces the fitness of a cancer cell line
Resource: https://depmap.org/

Genes (468):
KMT5A, ATIC, UBE2C, ABT1, HNRNPUL2, SP1, CRIPT, ZC3H13, MMACHC, TRIM49C, ARF1, LIMS1, SAMD4B, KRAS, TUFM, TOX4, CARM1, GEMIN2, DHX38, TFPT, H2AC18, MRPL47, RHPN1, PRR22, BOD1L1,
NUFIP1, INO80E, KRT17, CSDE1, PFAS, MED31, IRF2BP2, MINDY1, CLK2, MRPL44, KCTD10, PALB2, ZNF728, LIN7C, NDUFAF7, NPM3, PTCD1, RBM27, HDAC1, RRAGA, GUCA2A, HSBP1, MDM2, RFC1, NAGLU,
CDC25B, ZNF629, NDUFV2, MRPL24, C8orf33, TRIP6, EED, TAF12, CAD, MRPS18C, BCAN, RPIA, NDUFS8, MRPS2, RNASEH1, ILK, ENSA, MEF2D, FRG2C, CEP68, SNRPB2, APC, SCO1, NDUFB5, NEMF,
STXBP3, INTS12, SLC20A2, CYFIP1, UBE2Z, NSMCE4A, PPP6R3, ATP5PF, PPM1D, UPF3A, PTMA, MARCHF5, FOXM1, ISYNA1, JUNB, GATAD2A, ANKRD11, CLPX, COX11, ATP5MG, CREBBP, SDHAF1, TMEM242, H3-3B, SAP130,
SLC29A4, KIF18B, KLF7, PSAT1, MAST3, RPL22L1, LIN54, SLC1A5, TMEM64, HCFC1R1, OR1E2, SH3RF2, UAP1, ZNF658, SPICE1, RRAGC, NSRP1, H2BC21, TYMS, VCPIP1, SIMC1, HNRNPA1L2, COX19, TEPSIN, TADA1,
CHLSN, EAPP, YAP1, SLC7A1, NDUFAF4, ARHGEF7, MARCHF9, FOXA1, SMARCA5, MRPL30, NDUFB7, PDSS2, SMARCA4, C8orf76, TAF4, CIT, H2BC18, RBM33, RPUSD4, BPTF, CDRT15P3, NDUFC1, NDUFA10, MAFK, IMPDH1,
CD2BP2, DPF2, PPIAL4D, BET1, COA4, SP2, ODR4, PGBD2, H3-5, ATP5PB, IMMT, SCAF4, SOX15, UBE2K, ABCG1, SLC25A28, RBM47, BOLA2, EPC1, MRPL51, CACYBP, NOA1, MOK, ABCB10, DPPA3,
RNF41, PFDN4, ARMC5, HYCC2, KCNA10, RBX1, DPY30, SEPHS1, VPS72, TRMT1L, VSIG8, ATMIN, MPV17L2, POU5F2, CTDSPL2, ATP5F1A, BRAT1, LCE1E, CARS2, FLII, OR4D1, GTPBP10, CASC3, ELOVL1, UXS1,
OPA1, RPRD2, XPOT, ITGA4, POLG, MPZL1, UCHL5, EGLN2, LTB4R, DIS3L, PRCC, ZFR, SMARCD1, TRNP1, ALG12, ELOF1, OSBP, GATC, SLC2A1, MRPL46, ARID1B, FSAF1, GART, C16orf86, INO80B,
TRMT10C, RBM18, TLCD1, SRD5A3, SLC25A22, CAMLG, RTN3, CS, CHKA, NDUFS3, MIMS1, CLPB, MPHOSPH6, NDUFAF1, GTF2F1, GPX8, KEAP1, WDR83, ARPC2, JPH4, CA5A, EP300, SLMAP, C1orf74, HNF1A,
POLQ, PTTG1, DPPA2, CLCC1, SPAG5, ADAT3, COX10, RFFL, PCMTD2, AGBL4, GTF3C3, TBP, SET, PIGH, MRPL37, HS6ST1, FERMT1, ADNP, DROSHA, ACLY, AGR2, EFR3A, KRTCAP2, MTR, UBE2S,
OGDH, VPS4B, TBL1XR1, AXIN2, BORCS8, SLBP, ZNF696, DIDO1, POLR1G, UVRAG, MZF1, BCCIP, TIGD1, SLC30A9, SPRING1, RAD1, RBM15, NDUFA5, ASF1B, C19orf25, MDC1, PMM2, ATP2B1, ARMC6, USH1G,
SOX9, TROAP, ACD, CPAP, FIGNL1, OGFOD1, LTBP3, DHX35, MRPL22, PIERCE1, ZNF627, ANKS6, TRNAU1AP, HDHD5, ZFP57, SUDS3, MTERF4, CERS2, SOS1, FASN, H2BC15, BRD2, CCSAP, CWF19L1, GTPBP8,
RGPD2, CCDC78, WDR59, ARID4B, ATP5PO, TCF7L2, PRPF39, NDUFS1, RBFA, MTRF1L, PIK3CA, ATP6V0D1, PTAR1, PGPEP1, MEMO1, COX18, ACACA, KLF5, BACC1, UMPS, H2AC14, DNAJC19, KRT18, NAA30, PNISR,
CKAP2, NGRN, DHFR2, HMCES, DHX30, NDUFB9, TOMM70, NDUFB2, CBLN1, EIF3J, FRG1, RNASEH2A, ANKRD17, ARID2, TIMMDC1, NDUFA9, PAQR6, GGNBP2, COX4I1, TREML2, GOLGA6L6, PCBD1, DDN, IPO5, FMO1,
RRAD, UQCR10, DNMT1, SGCE, SLC3A2, SLC39A10, TVP23C, ATXN7L3, ACSL3, RPL13A, GPATCH1, MRPS28, LENG1, MRPS30, FPGS, FDX1, C3orf38, MTRNR2L1, H2BC10, LUC7L2, C17orf58, BTG1, RARRES2, TSC22D2, H2AC7,
ZNF133, MRPL1, MXRA7, STX4, FOSL2, NIPBL, LCE3A, MRM2, USP6, MRPL23, MED27, RFK, ANP32E, CDK13, WRN, MALSU1, GOLGA6L10, CLTB, TRIT1, TPM4, BRD8, RAB10, LYRM2, SPTSSA, CRTC2,
KMT2D, GML, SCNM1, MSL1, ZNF273, DCAF6, DDX39B, NARS2, PSMD9, SRRD, UQCC2, TMEM167A, HDAC4, POLR2M, MEX3A, LIG3, RB1CC1, TIPRL, PTDSS1, NDUFB3, PDE12, KIF20A, CCDC144NL, RAB18, COA5,
DNAJA1, CEP97, CDK4, PXN, CCP110, TRIR, TTC5, UTP6, DNAAF5, NDUFC2, PAICS, H2BC3, GADD45GIP1, SP5, DERL2, COA3, DDX28, DLST
